# sebaceous gland hyperplasia

Organism: Mus musculus
Source: Mouse Genome Informatics, Mammalian Phenotype annotations of single-gene genotypes

increase in the number of normal cells in normal arrangement in the sebaceous glands, typically resulting in increased size

Genes whose perturbation gives this phenotype (5):
- Ppp2r5a (protein phosphatase 2, regulatory subunit B', alpha): Ppp2r5a<Gt(IST13127C10)Tigm>/Ppp2r5a<Gt(IST13127C10)Tigm> PMID:29190822
- Fa2h (fatty acid 2-hydroxylase): Fa2h<tm1Meck>/Fa2h<tm1Meck> PMID:21628453
- Cd109 (CD109 antigen): Cd109<tm1Mat>/Cd109<tm1Mat> PMID:22846721
- Zdhhc21 (zinc finger, DHHC domain containing 21): Zdhhc21<dep>/Zdhhc21<dep> PMID:19956733
- Scd2 (stearoyl-Coenzyme A desaturase 2): Scd2<swty>/Scd2<swty>

Identifier: MP:0009794
Synonyms: hyperplastic sebaceous gland
Parent terms: is a enlarged sebaceous gland
